OR4A16 (Homo sapiens): relations recorded in curated interaction databases

OR4A16 interacts with NEK4 (IntAct/BioGRID) [PMID 25798074].